# age related macular degeneration 2

Organism: Xenopus tropicalis
Source: Alliance of Genome Resources disease annotations
Evidence codes: IEA electronic annotation

An age related macular degeneration conferred by variation in the ABCA4 gene on chromosome 1p22.

Associated genes (1):
- abca4 (ATP binding cassette subfamily A member 4): implicated via orthology, IEA based on ABCA4 (Hsa)

Identifier: DOID:0110015
Synonyms: age related maculopathy 2; ARMD2
Parent terms: is a age related macular degeneration
